HNRNPD (Homo sapiens): relations recorded in curated interaction databases

HNRNPD interacts with AAR2 (BioGRID) [PMID 28515276]; ABCA7 (IntAct/BioGRID) [PMID 26496610]; ABCC10 (BioGRID) [PMID 15231747]; ACE2 (BioGRID) [PMID 36057605]; ACLY (BioGRID) [PMID 35831314]; ACSL4 (IntAct/BioGRID) [PMID 26496610]; ACTB (IntAct/BioGRID) [PMID 15047060, 15231747, 35831314]; ACTC1 (BioGRID) [PMID 30890647]; ACTN4 (BioGRID) [PMID 35831314]; ACTR2 (IntAct/BioGRID) [PMID 30021884]; ADAR (IntAct) [PMID 22810585]; ADARB1 (BioGRID) [PMID 32433965]; ADGRE5 (BioGRID) [PMID 15231747]; AGO1 (BioGRID) [PMID 26318153]; AGO2 (BioGRID) [PMID 26318153, 35831314]; AGO3 (BioGRID) [PMID 26318153]; AGR2 (BioGRID) [PMID 30575818]; AHCY (IntAct) [PMID 28877994]; AHNAK (BioGRID) [PMID 22939629, 26344197]; ANKRD12 (IntAct/BioGRID) [PMID 30021884]; ANKRD20A12P (IntAct/BioGRID) [PMID 30021884]; ANLN (BioGRID) [PMID 31586073]; ANXA1 (IntAct) [PMID 15047060]; ANXA2 (IntAct) [PMID 15047060]; ANXA6 (IntAct) [PMID 15047060].
HNRNPD interacts with AR (BioGRID) [PMID 35785414]; ARAF (BioGRID) [PMID 29777862]; ARF4 (BioGRID) [PMID 15231747]; ARHGAP32 (IntAct/BioGRID) [PMID 26496610]; ARIH2 (BioGRID) [PMID 31253590]; ARRB2 (IntAct/BioGRID) [PMID 17620599]; ASB2 (BioGRID) [PMID 24337577]; ATF1 (BioGRID) [PMID 25192599, 26318153, 26344197, 29884807, 35271311]; ATG16L1 (BioGRID) [PMID 30196744]; ATP5F1A (IntAct) [PMID 15047060]; ATP7A (IntAct/BioGRID) [PMID 30021884]; ATRX (IntAct/BioGRID) [PMID 30021884]; ATXN2 (BioGRID) [PMID 35831314]; AURKA (IntAct/DIP/BioGRID) [PMID 24358021, 26344197]; B3GAT3 (BioGRID) [PMID 15231747]; B4GAT1 (IntAct/BioGRID) [PMID 30021884]; BAG1 (BioGRID) [PMID 34428256]; BAG6 (IntAct/BioGRID) [PMID 26496610]; BANF1 (BioGRID) [PMID 19759913]; BAP1 (BioGRID) [PMID 35446349]; BCL2 (BioGRID) [PMID 14769789]; BET1L (BioGRID) [PMID 15231747]; BIRC3 (BioGRID) [PMID 30948266]; BLMH (IntAct/BioGRID) [PMID 26496610]; BLTP3A (IntAct/BioGRID) [PMID 26496610].
HNRNPD interacts with BMI1 (IntAct/BioGRID) [PMID 34316702]; BRCA1 (BioGRID) [PMID 15231747, 22431556, 26831064]; BRD4 (BioGRID) [PMID 31239290, 35987950]; BRD7 (BioGRID) [PMID 30940648]; BTRC (BioGRID) [PMID 23530064, 25900982, 36199071]; C1QBP (BIND/IntAct/BioGRID) [PMID 15231747]; C2CD5 (IntAct/BioGRID) [PMID 26496610]; C2CD6 (IntAct/BioGRID) [PMID 30021884]; C2orf49 (BioGRID) [PMID 26344197, 35831314]; CACYBP (BioGRID) [PMID 35831314]; CAND1 (IntAct/BioGRID) [PMID 21145461]; CAPN1 (BioGRID) [PMID 15231747]; CAPZB (BioGRID) [PMID 35271311]; CARM1 (BioGRID) [PMID 26318153]; CCDC6 (BioGRID) [PMID 26496610]; CCNB2 (IntAct/DIP) [PMID 24358021]; CCNC (BioGRID) [PMID 26318153]; CCNE2 (IntAct/DIP) [PMID 24358021]; CCNF (BioGRID) [PMID 33729478, 36114006]; CD4 (IntAct/BioGRID) [PMID 15047060]; CD81 (BioGRID) [PMID 15231747, 23463506]; CDK1 (IntAct/DIP) [PMID 24358021]; CDK2 (IntAct/DIP/BioGRID) [PMID 21319273, 24358021]; CDK8 (BioGRID) [PMID 26318153]; CDK9 (BioGRID) [PMID 17643375].
HNRNPD interacts with CDKN1B (IntAct/DIP) [PMID 24358021]; CELF1 (BioGRID) [PMID 29395067]; CEP135 (IntAct) [PMID 35709258]; CEP63 (IntAct) [PMID 35709258]; CETN2 (IntAct/BioGRID) [PMID 26496610]; CFTR (IntAct) [PMID 31324722, 36012204]; CHD3 (BioGRID) [PMID 28977666]; CHD4 (BioGRID) [PMID 28977666]; CHEK1 (BioGRID) [PMID 26344197]; CHMP5 (IntAct/BioGRID) [PMID 26496610]; CINP (BioGRID) [PMID 15231747]; CISD2 (BioGRID) [PMID 35271311]; CIT (BioGRID) [PMID 31586073]; COG2 (IntAct/BioGRID) [PMID 26496610]; COG7 (BioGRID) [PMID 15231747]; COIL (BioGRID) [PMID 34079125]; COL18A1 (BioGRID) [PMID 15231747]; COLEC10 (HPRD) [PMID 16236267]; COPS5 (IntAct/BioGRID) [PMID 21145461]; COPS6 (IntAct/BioGRID) [PMID 21145461]; CPSF6 (BioGRID) [PMID 35271311]; CSAG2 (IntAct) [PMID 32761762]; CSAG3 (IntAct) [PMID 32761762]; CSDE1 (BioGRID/HPRD) [PMID 11051545, 35831314]; CSF2 (BIND) [PMID 16273101].
HNRNPD interacts with CTSB (BioGRID) [PMID 15231747]; CTTN (IntAct) [PMID 28877994]; CUL1 (IntAct/BioGRID) [PMID 21145461]; CUL2 (IntAct/BioGRID) [PMID 21145461, 22086907]; CUL3 (IntAct/BioGRID) [PMID 21145461, 35563538]; CUL4A (IntAct/BioGRID) [PMID 21145461]; CUL4B (IntAct/BioGRID) [PMID 21145461, 28225217]; CUL5 (IntAct/BioGRID) [PMID 21145461]; CUL7 (BioGRID) [PMID 24711643]; CUTA (BioGRID) [PMID 15231747]; CYLD (BioGRID) [PMID 27591049]; DAP3 (BioGRID) [PMID 35271311]; DCUN1D1 (IntAct/BioGRID) [PMID 21145461]; DDRGK1 (BioGRID) [PMID 32807901]; DDX1 (BioGRID) [PMID 22939629]; DDX17 (IntAct/DIP/BioGRID) [PMID 24358021, 35271311]; DDX21 (BioGRID) [PMID 35271311]; DDX24 (BioGRID) [PMID 35864588]; DDX3X (IntAct) [PMID 15047060]; DDX41 (IntAct) [PMID 25920683]; DDX5 (IntAct) [PMID 15047060]; DDX51 (IntAct/BioGRID) [PMID 26496610]; DENR (BioGRID) [PMID 22863883]; DGCR2 (BioGRID) [PMID 15231747]; DHRS2 (IntAct) [PMID 15047060].
HNRNPD interacts with DHX30 (IntAct/BioGRID) [PMID 15231747, 26496610]; DHX9 (BioGRID) [PMID 35271311, 35831314]; DICER1 (IntAct/BioGRID) [PMID 26496610]; DKC1 (IntAct/BioGRID) [PMID 26496610]; DLG4 (BioGRID) [PMID 17443799]; DMAC1 (BioGRID) [PMID 15231747]; DNAH3 (IntAct/BioGRID) [PMID 30021884]; DNAJC7 (BioGRID) [PMID 26344197]; DNM2 (IntAct/BioGRID) [PMID 26496610]; DOT1L (BioGRID) [PMID 35850772]; DPF2 (BioGRID) [PMID 26318153]; DTX2 (BioGRID) [PMID 35198878]; DYNC1H1 (IntAct/BioGRID) [PMID 26496610]; DYNLL1 (BioGRID) [PMID 14760703]; DYSF (IntAct/BioGRID) [PMID 26496610]; ECPAS (IntAct/BioGRID) [PMID 26496610]; ECT2 (BioGRID) [PMID 31586073]; EED (BioGRID) [PMID 24457600]; EEF1B2 (IntAct) [PMID 15047060]; EEF2 (BioGRID) [PMID 15231747]; EFTUD2 (BioGRID) [PMID 28515276]; EIF3B (IntAct) [PMID 15047060]; EIF3C (IntAct) [PMID 15047060]; EIF3D (IntAct) [PMID 15047060]; EIF3E (IntAct) [PMID 15047060].
HNRNPD interacts with EIF3I (IntAct) [PMID 15047060]; EIF3K (IntAct/BioGRID) [PMID 15047060, 22863883]; EIF3M (IntAct) [PMID 15047060]; EIF4A2 (IntAct) [PMID 15047060]; EIF4B (BioGRID) [PMID 29228324, 35831314]; EIF4E2 (BioGRID) [PMID 26318153]; EIF4G1 (IntAct/BioGRID/HPRD) [PMID 10205060, 16556936, 18573886, 26496610, 35831314]; EIF6 (IntAct/BioGRID) [PMID 26496610]; ELAVL1 (BioGRID) [PMID 26318153, 29395067, 35271311, 35831314]; EML5 (IntAct/BioGRID) [PMID 30021884]; ENO1 (IntAct/BioGRID) [PMID 15047060, 22658674]; EP300 (BioGRID) [PMID 33742100]; EPRS1 (BioGRID) [PMID 35831314]; ERCC8 (BioGRID) [PMID 34581821]; ERG (BioGRID) [PMID 24591637]; ERI1 (BioGRID) [PMID 22863883]; ESPL1 (IntAct/BioGRID) [PMID 26496610]; ESR1 (IntAct/BioGRID) [PMID 20348541, 21182205]; ETFA (IntAct/BioGRID) [PMID 26496610]; EWSR1 (BioGRID) [PMID 24999758, 26318153]; EXOSC2 (IntAct) [PMID 11719186]; EXOSC4 (BIND/IntAct/BioGRID/HPRD) [PMID 15231747]; EZH2 (BioGRID) [PMID 36517590]; EZR (BioGRID) [PMID 35831314]; FAM120A (IntAct/BioGRID) [PMID 26496610, 35271311].
HNRNPD interacts with FANCD2 (IntAct/BioGRID) [PMID 26496610, 31180492]; FARSB (IntAct) [PMID 15047060]; FBP1 (BioGRID) [PMID 32041737]; FBXL15 (BioGRID) [PMID 15231747]; FBXW11 (BioGRID) [PMID 25515538, 25900982]; FBXW7 (BioGRID) [PMID 35391558]; FGF11 (BioGRID) [PMID 28027390]; FLNA (BioGRID) [PMID 15231747]; FN1 (BioGRID) [PMID 19738201]; FNDC3A (IntAct/BioGRID) [PMID 26496610, 32963011]; FOXO1 (BioGRID) [PMID 36964488]; FUBP3 (IntAct/BioGRID) [PMID 26496610]; FUS (BioGRID) [PMID 25192599, 26318153, 26344197, 29884807, 35271311]; FZR1 (BioGRID) [PMID 33306668]; G3BP1 (BioGRID) [PMID 26318153]; G3BP2 (BioGRID) [PMID 26318153]; GABARAP (IntAct) [PMID 20562859]; GABARAPL1 (IntAct) [PMID 20562859]; GABARAPL2 (IntAct/BioGRID) [PMID 20562859, 35831314]; GAPDH (IntAct/BioGRID) [PMID 15047060, 35831314]; GATA4 (BioGRID) [PMID 35182466]; GBA1 (BioGRID) [PMID 34644545]; GCFC2 (IntAct/BioGRID) [PMID 26496610]; GGCT (BioGRID) [PMID 35831314]; GLDC (BioGRID) [PMID 34244482].
HNRNPD interacts with GMDS (BioGRID) [PMID 35831314]; GNAI2 (IntAct) [PMID 15047060]; GOLGA4 (IntAct/BioGRID) [PMID 26496610]; GPATCH8 (IntAct/BioGRID) [PMID 30021884]; GPBP1 (IntAct/BioGRID) [PMID 26496610]; GPC1 (BioGRID) [PMID 27576135]; GPN1 (BioGRID) [PMID 17643375]; GPRIN1 (IntAct/BioGRID) [PMID 26496610]; GRB2 (BioGRID) [PMID 19380743]; GRB7 (BioGRID) [PMID 34718347]; GRSF1 (BioGRID) [PMID 32877691]; GSK3B (HPRD) [PMID 12819195]; GTF2IRD1 (IntAct/BioGRID) [PMID 26496610]; GTF3C3 (BioGRID) [PMID 15231747]; GTSE1 (BioGRID) [PMID 15231747]; GUK1 (BioGRID) [PMID 15231747]; H1-1 (BioGRID) [PMID 26318153]; H1-10 (BioGRID) [PMID 26318153]; H1-2 (BioGRID) [PMID 26318153]; H1-3 (BioGRID) [PMID 26318153]; H1-4 (BioGRID) [PMID 26318153]; H1-5 (BioGRID) [PMID 26318153]; H2AC1 (BioGRID) [PMID 26318153]; H2AC11 (BioGRID) [PMID 26318153]; H2AC12 (BioGRID) [PMID 26318153].
HNRNPD interacts with H2AC13 (BioGRID) [PMID 26318153]; H2AC14 (BioGRID) [PMID 26318153]; H2AC15 (BioGRID) [PMID 26318153]; H2AC16 (BioGRID) [PMID 26318153]; H2AC17 (BioGRID) [PMID 26318153]; H2AC18 (BioGRID) [PMID 26318153]; H2AC19 (BioGRID) [PMID 26318153]; H2AC20 (BioGRID) [PMID 26318153]; H2AC21 (BioGRID) [PMID 26318153]; H2AC25 (BioGRID) [PMID 26318153]; H2AC4 (BioGRID) [PMID 26318153, 27248496]; H2AC6 (BioGRID) [PMID 26318153]; H2AC7 (BioGRID) [PMID 26318153]; H2AC8 (BioGRID) [PMID 26318153, 27248496]; H2AJ (BioGRID) [PMID 26318153]; H2AX (IntAct/BioGRID) [PMID 20000738, 26318153]; H2BC10 (IntAct/BioGRID) [PMID 15047060, 26318153]; H2BC12 (BioGRID) [PMID 26318153]; H2BC12L (BioGRID) [PMID 26318153]; H2BC13 (BioGRID) [PMID 26318153]; H2BC15 (BioGRID) [PMID 26318153]; H2BC3 (BioGRID) [PMID 27248496]; H2BC4 (IntAct/BioGRID) [PMID 15047060, 26318153]; H2BC5 (BioGRID) [PMID 26318153]; H2BC6 (IntAct/BioGRID) [PMID 15047060, 26318153].
HNRNPD interacts with H2BC7 (IntAct/BioGRID) [PMID 15047060, 26318153]; H2BC8 (IntAct/BioGRID) [PMID 15047060, 26318153]; H2BC9 (BioGRID) [PMID 26318153]; H4C1 (BioGRID) [PMID 26318153, 27248496, 30804502]; H4C11 (BioGRID) [PMID 26318153, 27248496, 30804502]; H4C12 (BioGRID) [PMID 26318153, 27248496, 30804502]; H4C13 (BioGRID) [PMID 26318153, 27248496, 30804502]; H4C14 (BioGRID) [PMID 26318153, 27248496, 30804502]; H4C15 (BioGRID) [PMID 26318153, 27248496, 30804502]; H4C16 (BioGRID) [PMID 26318153, 27248496, 30804502]; H4C2 (BioGRID) [PMID 26318153, 27248496, 30804502]; H4C3 (BioGRID) [PMID 26318153, 27248496, 30804502]; H4C4 (BioGRID) [PMID 26318153, 27248496, 30804502]; H4C5 (BioGRID) [PMID 26318153, 27248496, 30804502]; H4C6 (BioGRID) [PMID 26318153, 27248496, 30804502]; H4C8 (BioGRID) [PMID 26318153, 27248496, 30804502]; H4C9 (BioGRID) [PMID 26318153, 27248496, 30804502]; HADHB (BioGRID) [PMID 31536960]; HBZ (BioGRID) [PMID 15231747]; HDAC1 (BioGRID) [PMID 18413351]; HDAC5 (BioGRID) [PMID 21081666]; HDAC6 (BioGRID) [PMID 35676659]; HEATR3 (IntAct/BioGRID) [PMID 26496610]; HEBP2 (IntAct/BioGRID) [PMID 30021884]; HECW2 (IntAct/BioGRID) [PMID 30021884].
HNRNPD interacts with HEXA (IntAct/BioGRID) [PMID 26496610]; HEXIM1 (BioGRID) [PMID 29845934]; HEY1 (BioGRID) [PMID 27129302]; HIRA (BioGRID) [PMID 15231747]; HMGA1 (IntAct/BioGRID) [PMID 18850631]; HNRNPA0 (BioGRID) [PMID 22939629, 26318153, 35271311]; HNRNPA1 (IntAct/BioGRID) [PMID 15047060, 22446626, 22939629, 25324306, 26318153, 26496610 and 2 more]; HNRNPA1L2 (IntAct/BioGRID) [PMID 30021884]; HNRNPA2B1 (IntAct/BioGRID) [PMID 15047060, 22939629, 26318153, 26344197, 26496610, 30021884 and 2 more]; HNRNPA3 (BioGRID) [PMID 22939629, 26318153, 26344197]; HNRNPAB (IntAct/BioGRID) [PMID 26318153, 26344197, 26496610, 35831314]; HNRNPC (IntAct/BioGRID) [PMID 22365833, 26318153, 26496610, 35271311]; HNRNPCL1 (IntAct/BioGRID) [PMID 26496610]; HNRNPDL (IntAct/BioGRID) [PMID 22939629, 30021884, 35271311]; HNRNPF (IntAct/BioGRID) [PMID 22365833, 22939629, 26318153, 35831314]; HNRNPH1 (IntAct/BioGRID) [PMID 15047060, 17643375, 26318153, 26760575, 35271311]; HNRNPH2 (IntAct/BioGRID) [PMID 26496610]; HNRNPH3 (IntAct/BioGRID) [PMID 22365833, 26318153]; HNRNPK (IntAct/BioGRID) [PMID 22365833, 26318153, 26496610, 35271311]; HNRNPL (BioGRID) [PMID 22939629, 26318153, 35271311, 35831314]; HNRNPM (BioGRID) [PMID 26318153, 35271311]; HNRNPR (BioGRID) [PMID 22939629, 26318153, 35271311, 35831314]; HNRNPU (IntAct/BioGRID) [PMID 22365833, 26318153, 26496610, 30021884, 35271311, 35831314]; HSCB (IntAct) [PMID 24606901]; HSD17B4 (IntAct/BioGRID) [PMID 26496610].
HNRNPD interacts with HSF1 (BioGRID) [PMID 35831314, 36339263]; HSP90AA1 (IntAct/BioGRID) [PMID 15047060, 22128174]; HSP90AB1 (IntAct) [PMID 15047060]; HSPA1A (BioGRID/HPRD) [PMID 10205060, 35831314]; HSPA1B (BioGRID/HPRD) [PMID 10205060, 35831314]; HSPA4 (BioGRID) [PMID 10205060, 16556936, 18573886, 22128174]; HSPA5 (IntAct/BioGRID) [PMID 24189400, 35831314]; HSPA6 (IntAct/BioGRID) [PMID 26496610]; HSPA7 (BioGRID) [PMID 35831314]; HSPA8 (IntAct/BioGRID/HPRD) [PMID 10205060, 15047060, 18573886, 26344197, 32687490, 35831314]; HSPA9 (BioGRID) [PMID 26344197]; HSPB1 (BioGRID) [PMID 18573886, 21245386, 23530064]; HSPB2 (BioGRID) [PMID 21245386]; HSPD1 (IntAct) [PMID 15047060]; HTR1A (BioGRID) [PMID 35199941]; ICAM1 (BioGRID) [PMID 23463506]; IFI16 (BioGRID) [PMID 31665637]; IFIT2 (IntAct/BioGRID) [PMID 21642987]; IFIT3 (IntAct/BioGRID) [PMID 21642987]; IGF2BP1 (IntAct/BioGRID) [PMID 19029303, 35271311]; IGF2BP2 (IntAct/BioGRID) [PMID 12674497]; IGSF8 (BioGRID) [PMID 23463506]; IL7R (BioGRID) [PMID 23151878]; ILF2 (BioGRID) [PMID 35831314]; ILF3 (BioGRID) [PMID 35271311, 35831314].
HNRNPD interacts with IMMP2L (BioGRID) [PMID 15231747]; IMMT (BioGRID) [PMID 15231747]; ING4 (IntAct/BioGRID) [PMID 23603392]; INS (BioGRID) [PMID 32457219]; INTS7 (IntAct/BioGRID) [PMID 26496610]; IPO11 (BioGRID) [PMID 22863883]; ITFG1 (BioGRID) [PMID 25437307]; ITGA4 (BioGRID) [PMID 22623428]; ITGB4 (IntAct/BioGRID) [PMID 26496610]; IVNS1ABP (BioGRID) [PMID 23825951]; JAK1 (IntAct/BioGRID) [PMID 30021884]; JUN (IntAct) [PMID 25609649]; KAT2B (BioGRID) [PMID 15834135]; KHDRBS1 (BioGRID) [PMID 35271311]; KHDRBS2 (BioGRID) [PMID 17643375]; KHSRP (BioGRID) [PMID 22863883]; KIF14 (BioGRID) [PMID 31586073]; KIF20A (BioGRID) [PMID 31586073]; KLF16 (IntAct/BioGRID) [PMID 26496610]; KLHDC2 (IntAct/BioGRID) [PMID 26496610]; KPNB1 (IntAct) [PMID 15047060]; LARP1 (BioGRID) [PMID 26318153]; LARP7 (BioGRID) [PMID 29845934]; LCK (IntAct) [PMID 15047060]; LDHA (HPRD) [PMID 12107167].
HNRNPD interacts with LDHAL6B (IntAct) [PMID 12107167]; LGALS9 (BioGRID) [PMID 31995728]; LIN28A (IntAct) [PMID 34816099]; LINC01232 (BioGRID) [PMID 32814086]; LOXL2 (BioGRID) [PMID 31409639]; LRP8 (BioGRID) [PMID 26318153]; LRPPRC (IntAct) [PMID 15047060]; LRRK2 (IntAct) [PMID 31046837]; LSM5 (BIND/IntAct/BioGRID/HPRD) [PMID 15231747]; LZTFL1 (BioGRID) [PMID 35831314]; MAB21L2 (IntAct/BioGRID) [PMID 30833792]; MAP1B (IntAct/BioGRID) [PMID 30021884]; MAP1LC3A (IntAct) [PMID 20562859]; MAP1LC3B (IntAct) [PMID 20562859]; MAP2K1 (BioGRID) [PMID 15231747]; MAP3K4 (IntAct/BioGRID) [PMID 26496610]; MAPK6 (IntAct/BioGRID) [PMID 21900206]; MAPT (IntAct/BioGRID) [PMID 26269332, 30021884, 35063084]; MATR3 (BioGRID) [PMID 29884807, 35271311]; MBD6 (BioGRID) [PMID 36180891]; MCCC2 (BioGRID) [PMID 35831314]; MCM2 (BioGRID) [PMID 25963833]; MDM2 (BioGRID) [PMID 24798327]; MED12 (BioGRID) [PMID 26318153]; MED14 (BioGRID) [PMID 26318153].
HNRNPD interacts with MED15 (BioGRID) [PMID 26318153]; MED16 (BioGRID) [PMID 26318153]; MED17 (BioGRID) [PMID 26318153]; MED24 (BioGRID) [PMID 26318153]; MED4 (BioGRID) [PMID 26318153]; MEOX2 (BioGRID) [PMID 16335786]; MEPCE (BioGRID) [PMID 17643375, 29845934]; METTL14 (IntAct/BioGRID) [PMID 29507755]; METTL17 (BioGRID) [PMID 32877691]; METTL3 (IntAct/BioGRID) [PMID 29507755]; MKRN1 (BioGRID) [PMID 31640799]; MME (IntAct) [PMID 15047060]; MORC2 (IntAct/BioGRID) [PMID 26496610]; MOV10 (BioGRID) [PMID 22658674]; MPP1 (BioGRID) [PMID 15231747]; MRPL1 (BioGRID) [PMID 35271311]; MRPL12 (BioGRID) [PMID 22939629]; MRPL3 (BioGRID) [PMID 35271311]; MRPL4 (BioGRID) [PMID 35271311]; MRPL55 (IntAct/BioGRID) [PMID 26496610]; MRPS30 (BioGRID) [PMID 35271311]; MSH2 (BioGRID) [PMID 22939629]; MTA2 (BioGRID) [PMID 18413351]; MTOR (IntAct/BioGRID) [PMID 26496610]; MTX1 (BioGRID) [PMID 31536960].
HNRNPD interacts with MYC (BioGRID) [PMID 23603392, 29467282, 35013218, 36424410]; MYCN (BioGRID) [PMID 35013218]; MYEF2 (IntAct/BioGRID) [PMID 26496610]; MYH1 (IntAct/BioGRID) [PMID 26496610]; MYL12A (IntAct) [PMID 15047060]; MYL6 (IntAct) [PMID 15047060]; NAA50 (BioGRID) [PMID 26344197]; NAPA (IntAct) [PMID 28877994]; NAPG (IntAct) [PMID 28877994]; NBEAL2 (IntAct) [PMID 29187380]; NCBP1 (IntAct/BioGRID) [PMID 32960270, 35831314]; NCBP2 (IntAct) [PMID 32960270]; NCBP3 (IntAct) [PMID 32960270]; NCL (IntAct/BioGRID) [PMID 15047060, 16571724, 26318153, 35831314]; NCOA3 (IntAct/BioGRID) [PMID 30021884]; NDN (BioGRID) [PMID 32529326]; NEDD8 (IntAct/BioGRID) [PMID 21145461]; NEK4 (IntAct/BioGRID) [PMID 25798074]; NFE2L2 (IntAct/BioGRID) [PMID 30021884]; NFX1 (BioGRID) [PMID 31059266]; NGB (BioGRID) [PMID 31405213]; NHS (IntAct/BioGRID) [PMID 26496610]; NINL (BioGRID) [PMID 26485645]; NME2 (BioGRID) [PMID 35831314]; NONO (IntAct/DIP) [PMID 24358021].
HNRNPD interacts with NOSIP (BioGRID) [PMID 15548660]; NPM1 (IntAct/BioGRID) [PMID 15047060, 25349213]; NR2C2 (BioGRID) [PMID 30463901]; NR3C1 (BioGRID) [PMID 35124280]; NRP1 (IntAct/BioGRID) [PMID 26496610]; NSRP1 (BioGRID) [PMID 35831314]; NTMT1 (BioGRID) [PMID 15231747]; NTRK1 (BioGRID) [PMID 25921289]; NUDCD2 (BioGRID) [PMID 32665550]; NXF1 (BioGRID) [PMID 22658674]; OBSCN (IntAct/BioGRID) [PMID 26496610]; OBSL1 (BioGRID) [PMID 24711643]; OGT (BioGRID) [PMID 32994395]; OR2AJ1 (IntAct/BioGRID) [PMID 30021884]; OSBPL2 (IntAct/BioGRID) [PMID 26496610]; P4HB (BioGRID) [PMID 15231747]; PABPC1 (IntAct/BioGRID/HPRD) [PMID 10205060, 11051545, 16556936, 16902409, 22939629, 35831314]; PABPC4 (BioGRID) [PMID 35831314]; PABPN1 (BioGRID) [PMID 35831314]; PAFAH1B3 (BioGRID) [PMID 22863883]; PAIP1 (IntAct/BioGRID/HPRD) [PMID 11051545, 35831314]; PAK4 (IntAct) [PMID 29100370]; PAN2 (BioGRID) [PMID 23398456]; PAPSS2 (BioGRID) [PMID 35831314]; PARP1 (BioGRID) [PMID 26318153, 35013556, 35271311].
HNRNPD interacts with PCBP1 (BioGRID/HPRD) [PMID 9234743, 10373504, 26344197, 35831314]; PCBP2 (BioGRID/HPRD) [PMID 9234743, 10373504]; PCDH7 (BioGRID) [PMID 36762613]; PCM1 (BioGRID) [PMID 26496610]; PCSK7 (HPRD) [PMID 11051545]; PDCL (IntAct/BioGRID) [PMID 26496610]; PDLIM1 (IntAct/BioGRID) [PMID 30021884]; PDLIM7 (BioGRID) [PMID 15231747]; PDRG1 (IntAct/BioGRID) [PMID 26496610]; PEX10 (BioGRID) [PMID 15231747]; PGK1 (BioGRID) [PMID 26344197]; PHB1 (IntAct/BioGRID) [PMID 15047060, 27025967]; PHGDH (IntAct) [PMID 28877994]; PICALM (BioGRID) [PMID 26344197]; PIH1D1 (BioGRID) [PMID 28515276]; PIN1 (BIND) [PMID 16273101]; PINK1 (BioGRID) [PMID 31300519]; PINX1 (IntAct/BioGRID) [PMID 26496610]; PKM (BioGRID) [PMID 26344197]; PKN3 (IntAct/BioGRID) [PMID 26496610]; PLEKHA4 (BioGRID) [PMID 31091453]; PLEKHA7 (IntAct) [PMID 28877994]; PLXNB1 (IntAct/BioGRID) [PMID 26496610]; PNPLA8 (IntAct/BioGRID) [PMID 26496610]; POLR2A (BioGRID) [PMID 26318153].
HNRNPD interacts with POLR2B (BioGRID) [PMID 26318153]; PPA2 (BioGRID) [PMID 35831314]; PPIH (IntAct/BioGRID) [PMID 26496610]; PPM1A (IntAct/BioGRID) [PMID 26496610]; PPOX (BioGRID) [PMID 15231747]; PPP1CA (BioGRID) [PMID 26318153]; PPP1CB (BioGRID) [PMID 26318153]; PPP1R18 (IntAct/BioGRID) [PMID 26496610]; PPP4R3B (IntAct/BioGRID) [PMID 26496610]; PRC1 (BioGRID) [PMID 31586073]; PRDX3 (BioGRID) [PMID 15231747]; PRKACA (HPRD) [PMID 12819195]; PRKN (BioGRID) [PMID 24244333, 35256949, 35509820]; PRMT1 (BioGRID) [PMID 34728620]; PRMT3 (IntAct/BioGRID) [PMID 26496610]; PRPF8 (BioGRID) [PMID 28515276]; PTBP1 (IntAct/BioGRID) [PMID 22365833, 22863883, 22939629, 26344197]; PTBP2 (IntAct/BioGRID) [PMID 22365833]; PTGR2 (BioGRID) [PMID 26496610]; PTGS2 (BioGRID) [PMID 23109422]; PYCR1 (BioGRID) [PMID 15231747]; PYGB (BioGRID) [PMID 35831314]; RACK1 (IntAct/BioGRID) [PMID 15047060, 26318153]; RALY (IntAct/BioGRID) [PMID 22365833, 22939629, 26318153]; RAN (IntAct) [PMID 15047060].
HNRNPD interacts with RAP1A (IntAct/BioGRID) [PMID 30021884]; RARA (BioGRID) [PMID 25349213]; RASIP1 (IntAct/BioGRID) [PMID 26496610]; RBM39 (BioGRID) [PMID 28302793]; RBM4 (IntAct/BioGRID) [PMID 26496610]; RBM45 (IntAct/BioGRID) [PMID 26979993]; RBM8A (IntAct/BioGRID) [PMID 26496610]; RBMX (BioGRID) [PMID 22939629, 26318153, 35271311]; RBX1 (BioGRID) [PMID 30349055]; RC3H1 (BioGRID) [PMID 30209976]; RC3H2 (BioGRID) [PMID 30209976]; RCHY1 (BioGRID) [PMID 34091597]; RECQL4 (BioGRID) [PMID 29229926]; REST (BioGRID) [PMID 27976729]; RET (IntAct/BioGRID) [PMID 26496610]; RIN3 (BioGRID) [PMID 32552912]; RIOK1 (BioGRID) [PMID 21081503]; RMDN3 (BioGRID) [PMID 22939629]; RNF113A (BioGRID) [PMID 35819319]; RNF4 (BioGRID) [PMID 29180619]; RNF8 (BioGRID) [PMID 35831895]; RO60 (BioGRID) [PMID 35831314]; RPA1 (BioGRID) [PMID 24332808]; RPA2 (BioGRID) [PMID 24332808]; RPA3 (BioGRID) [PMID 24332808].
HNRNPD interacts with RPL11 (IntAct) [PMID 15047060]; RPL18 (IntAct) [PMID 15047060]; RPL22 (IntAct) [PMID 15047060]; RPL7 (IntAct) [PMID 15047060]; RPL7A (IntAct) [PMID 15047060]; RPLP0 (IntAct/BioGRID) [PMID 15047060, 35831314]; RPLP1 (IntAct) [PMID 15047060]; RPN1 (IntAct) [PMID 28877994]; RPRD1B (IntAct) [PMID 28877994]; RPS10 (IntAct) [PMID 15047060]; RPS12 (IntAct/BioGRID) [PMID 15047060, 22863883]; RPS13 (IntAct) [PMID 15047060]; RPS18 (IntAct) [PMID 15047060]; RPS19 (IntAct) [PMID 15047060]; RPS24 (IntAct) [PMID 15047060]; RPS28 (BioGRID) [PMID 22939629]; RPS3 (BioGRID) [PMID 35831314]; RPS3A (IntAct/BioGRID) [PMID 15047060, 35831314]; RPS4X (IntAct) [PMID 15047060]; RPS7 (IntAct) [PMID 15047060]; RPS8 (IntAct) [PMID 15047060]; RPS9 (IntAct/BioGRID) [PMID 15047060, 35831314]; RPSA (IntAct/BioGRID) [PMID 15047060, 15231747, 28877994]; RRBP1 (IntAct) [PMID 28877994]; RSPRY1 (IntAct) [PMID 28877994].
HNRNPD interacts with S100A9 (BioGRID) [PMID 26318153]; SAFB (BIND/IntAct/BioGRID/HPRD) [PMID 10933876, 28877994]; SAP18 (IntAct/BioGRID) [PMID 26496610]; SBF2 (IntAct/BioGRID) [PMID 26496610]; SCARNA22 (BioGRID) [PMID 22751105]; SCML2 (IntAct/DIP) [PMID 24358021]; SDC4 (IntAct) [PMID 28877994]; SDF2 (BioGRID) [PMID 15231747]; SEC13 (IntAct) [PMID 28877994]; SEC23A (IntAct) [PMID 28877994]; SEC23B (IntAct) [PMID 28877994]; SEC24C (IntAct) [PMID 28877994]; SEH1L (IntAct) [PMID 28877994]; SEMA4D (HPRD) [PMID 12674497]; SEMA7A (IntAct) [PMID 28877994]; SEPHS1 (IntAct) [PMID 28877994]; SEPTIN2 (IntAct) [PMID 28877994]; SEPTIN7 (IntAct) [PMID 28877994]; SEPTIN9 (IntAct/DIP/BioGRID) [PMID 15231747, 22939629, 24358021]; SERPINH1 (IntAct) [PMID 28877994]; SET (IntAct) [PMID 28877994]; SETD1A (IntAct) [PMID 28877994]; SF1 (IntAct) [PMID 26420826, 28877994]; SF3B4 (IntAct/BioGRID) [PMID 22365833]; SFN (IntAct/BioGRID/HPRD) [PMID 16902409].
HNRNPD interacts with SFPQ (IntAct/BioGRID) [PMID 26344197, 28877994]; SGF29 (IntAct) [PMID 28877994]; SGTA (IntAct) [PMID 28877994]; SH3GL1 (IntAct) [PMID 28877994]; SH3KBP1 (IntAct) [PMID 28877994]; SHISA5 (BioGRID) [PMID 15231747]; SHKBP1 (IntAct) [PMID 28877994]; SIPA1L3 (IntAct) [PMID 28877994]; SIRT5 (IntAct/BioGRID) [PMID 26496610]; SLBP (IntAct) [PMID 28877994]; SLC25A20 (IntAct/BioGRID) [PMID 26496610]; SLC27A5 (BioGRID) [PMID 15231747]; SLC30A5 (BioGRID) [PMID 22939629]; SLC3A2 (BioGRID) [PMID 15231747]; SMARCAD1 (BioGRID) [PMID 21549307]; SMARCB1 (BioGRID) [PMID 26318153]; SMARCC1 (BioGRID) [PMID 26318153]; SMARCC2 (BioGRID) [PMID 26318153]; SMARCD2 (BioGRID) [PMID 26318153]; SMARCE1 (BioGRID) [PMID 26318153]; SMC6 (IntAct/BioGRID) [PMID 30021884]; SMN1 (IntAct) [PMID 28877994]; SMN2 (IntAct) [PMID 28877994]; SMTN (IntAct) [PMID 28877994]; SMURF1 (BioGRID) [PMID 23184937].
HNRNPD interacts with SNAI1 (BioGRID) [PMID 29331416]; SNAPC4 (BioGRID) [PMID 15231747]; SNCA (BioGRID) [PMID 36634849]; SNRNP40 (BioGRID) [PMID 37689310]; SNRNP70 (IntAct/BioGRID) [PMID 28877994, 29802200]; SNRPA (BioGRID) [PMID 35271311]; SNRPB (BioGRID) [PMID 35271311]; SNRPC (IntAct/BioGRID) [PMID 22365833, 35271311]; SNW1 (IntAct/BioGRID) [PMID 20467437, 28877994]; SNX9 (IntAct) [PMID 28877994]; SORBS1 (IntAct) [PMID 28877994]; SORBS2 (IntAct) [PMID 28877994]; SPATA31E1 (IntAct/BioGRID) [PMID 30021884]; SPINT1 (IntAct) [PMID 28877994]; SPOP (BioGRID) [PMID 32905556]; SPTAN1 (IntAct) [PMID 28877994]; SPTBN1 (IntAct) [PMID 28877994]; SQSTM1 (IntAct) [PMID 28877994]; SRA1 (BioGRID) [PMID 35831314]; SRC (IntAct) [PMID 28877994]; SREK1 (BioGRID/HPRD) [PMID 14559993]; SRRM2 (IntAct) [PMID 28877994]; SRRT (IntAct) [PMID 28877994]; SRSF10 (IntAct/BioGRID) [PMID 26496610]; SRSF6 (IntAct/BioGRID) [PMID 26496610].
HNRNPD interacts with SSB (BioGRID) [PMID 35271311]; SSBP1 (BioGRID) [PMID 32877691]; SSR1 (IntAct) [PMID 28877994]; SSRP1 (IntAct/BioGRID) [PMID 15047060, 35271311]; STAU1 (BioGRID) [PMID 23125841, 36232890]; STIP1 (BioGRID) [PMID 33239621]; STOML2 (IntAct) [PMID 28877994]; STON2 (IntAct) [PMID 28877994]; STRBP (BioGRID) [PMID 35271311]; STUB1 (BioGRID) [PMID 22128174, 29511337]; SYNCRIP (IntAct/BioGRID/HPRD) [PMID 11051545, 12674497, 26318153, 26496610, 35271311, 35831314]; TARBP1 (IntAct/BioGRID) [PMID 26496610]; TARDBP (BioGRID) [PMID 29715546]; TARS1 (BioGRID) [PMID 26344197]; TAX1BP1 (IntAct/BioGRID) [PMID 26496610]; TENT5C (BioGRID) [PMID 32963011]; TET1 (BioGRID) [PMID 30635654]; TFCP2 (BioGRID) [PMID 31501420]; TLN1 (IntAct/BioGRID) [PMID 26496610]; TLN2 (IntAct/BioGRID) [PMID 26496610]; TNF (BioGRID) [PMID 22086907]; TNFRSF1A (IntAct/BioGRID) [PMID 26496610]; TNPO1 (IntAct/BioGRID/HPRD) [PMID 9632798, 15047060, 35271311]; TOMM22 (BioGRID) [PMID 31536960]; TOMM34 (BioGRID) [PMID 26344197].
HNRNPD interacts with TOMM40 (BioGRID) [PMID 31536960]; TOMM5 (BioGRID) [PMID 31536960]; TOP1 (BioGRID) [PMID 35271311]; TP53 (BioGRID) [PMID 31152661]; TP53BP1 (IntAct/BioGRID) [PMID 29656893]; TP63 (BioGRID) [PMID 26318153]; TRIM14 (BioGRID) [PMID 29053956]; TRIM25 (IntAct/BioGRID) [PMID 22810585, 29117863]; TRIM28 (BioGRID) [PMID 29955894]; TRIM31 (BioGRID) [PMID 34650049]; TRIM37 (BioGRID) [PMID 33194618]; TRIM67 (BioGRID) [PMID 36215168]; TRN-GTT2-1 (BioGRID) [PMID 9632798]; TSEN34 (BioGRID) [PMID 15231747]; TUBA1A (IntAct) [PMID 15047060]; TUBB (IntAct) [PMID 15047060]; TUBB3 (IntAct/BioGRID) [PMID 26496610]; U2AF2 (IntAct/BioGRID) [PMID 22365833, 26641092]; UAP1 (IntAct/BioGRID) [PMID 26496610]; UBB (IntAct) [PMID 15047060]; UBC (BioGRID) [PMID 27182664]; UBE2A (BioGRID) [PMID 28031328]; UBE2G2 (BioGRID) [PMID 26344197]; UBE2I (IntAct/BioGRID/HPRD) [PMID 12674497]; UBE2O (BioGRID) [PMID 36273042].
HNRNPD interacts with UCHL3 (BioGRID) [PMID 30559450]; UCP3 (BioGRID) [PMID 32491174]; UFL1 (BioGRID) [PMID 32807901]; UQCRC1 (BioGRID) [PMID 15231747]; USE1 (IntAct) [PMID 19369418]; USP11 (IntAct/BioGRID) [PMID 26496610, 36490346]; USP14 (BioGRID) [PMID 30425250]; USP24 (IntAct/BioGRID) [PMID 26496610]; USP3 (IntAct/DIP) [PMID 24358021]; VCAM1 (IntAct/BioGRID) [PMID 19738201, 22623428]; VCP (BioGRID) [PMID 35562734]; VDAC1 (IntAct) [PMID 15047060]; VDAC2 (IntAct/BioGRID) [PMID 15047060, 31536960]; VDAC3 (IntAct/BioGRID) [PMID 15047060, 31536960]; VEGFA (BioGRID) [PMID 22086907, 23109422]; VHL (BioGRID) [PMID 21942715, 22086907]; VIM (IntAct) [PMID 15047060]; VRK1 (BioGRID) [PMID 28927264]; WDR24 (IntAct/BioGRID) [PMID 26496610]; WDR5 (BioGRID) [PMID 33022573]; WDR76 (BioGRID) [PMID 27248496, 31353912]; WNK1 (BioGRID) [PMID 22863883]; WWP2 (BioGRID) [PMID 31048545]; XRCC5 (BioGRID) [PMID 26318153]; XRCC6 (BioGRID) [PMID 26318153].
HNRNPD interacts with YAP1 (BioGRID) [PMID 31501420]; YBX1 (IntAct/BioGRID/HPRD) [PMID 12674497, 15047060, 26496610, 35831314]; YLPM1 (BioGRID) [PMID 35271311]; YWHAH (IntAct) [PMID 16902409]; YWHAZ (BioGRID) [PMID 26318153]; ZC3H18 (IntAct/BioGRID) [PMID 29298432]; ZC3HAV1 (BioGRID) [PMID 26318153]; ZCCHC8 (BioGRID) [PMID 26318153]; ZFR (BioGRID) [PMID 35271311]; ZMIZ1 (BioGRID) [PMID 26318153]; ZNF207 (BioGRID) [PMID 26318153]; ZNF286A (IntAct/BioGRID) [PMID 26496610]; ZNF346 (BioGRID) [PMID 35271311]; ZRANB1 (BioGRID) [PMID 35944360].
HNRNPD is in a complex with CSDE1 (IntAct/CORUM) [PMID 11051545, 14681455]; EIF4G1 (CORUM) [PMID 10205060]; HSPA8 (CORUM) [PMID 10205060]; PABPC1 (IntAct/CORUM) [PMID 10205060, 11051545, 14681455]; PAIP1 (IntAct/CORUM) [PMID 11051545, 14681455]; PIN1 (CORUM) [PMID 16273101]; SYNCRIP (IntAct/CORUM) [PMID 11051545, 14681455]; ZFP36 (CORUM) [PMID 22203679]; ZFP36L1 (CORUM) [PMID 22203679]; ZFP36L2 (CORUM) [PMID 22203679].